# P35226 (part 1 of 11)

Organism: Homo sapiens
Source: GTRD 20.06
Method: at least one ChIP-seq meta-cluster of the factor in the promoter, -1000 to +100 bp from the transcription start site

Bound genes (27585):
MTFR1L, RN7SL332P, ENSG00000236717, AC010271.2, COQ10A, LINC02068, MIR196A1, AC008413.2, SOS1, LOC100287243, LOC112267992, NUP98, MIDEAS-AS1, CDKL3, UTP3, MBIP, EIF3LP1, PARPBP, APOA5, ZNF213-AS1, CDK10, FKBP8, ENSG00000237193, TMEM150B, IGHVIII-38-1,
RAB31, LINC01250, SGSH, ENSG00000235733, ENSG00000253755, MIER3, OR13J1, ENSG00000279977, ENSG00000259569, ENSG00000259635, SAMD4A, LOXL1, AC012358.1, AP1S1, CFL2, MIR4716, AC018695.4, LINC00239, ENSG00000230886, ENSG00000270767, TMEM79, LGALS3BP, ENSG00000232355, DNLZ, CDC73,
MS4A14, ZCCHC8, MIR379, DLGAP2, AC084082.1, PTGES3L, MED9, TTLL6, MED21, NEMF, PCCB, RALYL, AC092718.4, ENSG00000273885, AP001011.1, PRKACB, AC011466.1, DPY19L4P2, ENSG00000260430, ENSG00000231346, LINC01946, RBMS2, AC006065.3, TRMT10C, ENSG00000234627,
LYPLAL1, PGA5, AL031714.1, LINC02241, LINC01506, SERPINE2, TMEM14B-DT, AC093677.2, DNAJC21, AL358933.1, SAXO6, DNAH8, ABLIM2, AC007001.1, ANXA8, CCNF, RFX1, CDYL2, SMG1P3, ENSG00000244682, NAMPT, AJ003147.1, THAP2, RN7SL258P, ENSG00000279799,
ERMN, MTCO3P21, LOC105372165, STRBP, SLA, ABCC3, SLC12A9, ENSG00000234819, MSH3, RNU6-1197P, IGFL4, MILR1, NEFL, LINC01419, AC026471.4, RPL31P13, AC015726.2, ENSG00000204060, MIR887, GNG2, SOCS2-AS1, RNU6-939P, ENSG00000248587, CLNS1A, MFSD12,
PIGR, SAMD3, APLF, AC022966.1, ENSG00000199719, CFAP96, ST3GAL3, RN7SL372P, ERCC1, UNK, SULT6B1, SNRNP25, ARL4C, TM4SF1-AS1, AL136141.1, RNU6-769P, ENSG00000235738, AC005355.1, ENSG00000178082, FRMD6, LINC03078, IRF1, ENSG00000231991, AK2, SEMA6C,
ENSG00000231711, LAT2, NT5E, ENSG00000228175, ENSG00000204011, EPHA7, RASSF1, ENSG00000279337, ENSG00000270587, RNU6-863P, AC020891.2, LINC03007, LOC100420122, YBX1P7, MRPL57, MTOR, ENSG00000279992, ENSG00000215057, CITED1, PRC1, ENSG00000235351, RNU4-78P, RNU7-18P, RN7SL819P, SSBP2,
MSH2, LBR, IGLV1-44, AC020978.1, PTCD3, SELENOT, ZC3H6, RPS15AP3, ENSG00000258452, ENSG00000269800, NDUFA2, P2RX1, IGSF5, CACNA1G-AS1, ENSG00000268336, SHBG, GAS2L1P2, NKIRAS1, ENO1, CDCA7L, H6PD, AL162734.1, AC135178.4, ENSG00000259285, DAW1,
ENSG00000234937, LOC105379030, DUSP6, SEMA4F, BMI1, ENSG00000242915, EIF2AK1P1, TCF12, EPS15-AS1, TMEM214, DHDDS, SLC16A4, OR7E110P, MYLK2, OXER1, RNU6-346P, AC107079.1, SLC25A44, ATMIN, CEP41, AC018730.1, ENSG00000255285, CD2BP2, C19orf48P, GLS2,
LINC00486, LOC124900530, ZSCAN23, AC018866.1, CLASP1, SAV1, NT5C, GNPNAT1, C6orf163, ESM1, ENSG00000241879, ENSG00000282728, AL592494.1, CLEC2B, ITIH4, HMGN3-AS1, ACHE, NBN, CCDC146-AS1, CFAP97D2, LOC391768, ENSG00000266522, BTBD7P2, SBDS, ODC1,
MIR619, RN7SL78P, FSTL3, RN7SL443P, ENSG00000219681, FAM174C, SHMT1, RNU6-625P, AC009118.3, RBBP8-AS1, ENSG00000259953, RPL31P46, WDR41, ENSG00000215086, ENSG00000280431, CSF1, RNU105C, LY6S-AS1, DEF6, SLC50A1, H4C9, CNOT11, CDK5RAP1, CNGA1, NSMAF,
ENSG00000239500, AC010319.3, MACC1, MED25, BBLN, CERS6-AS1, NDUFAF8, CXADR, DDA1, NT5C3B, SCAMP3, TMEM87B, ENSG00000225741, CHCHD10, RPL36P7, ENSG00000249485, RIF1, AC008703.1, LOC124903026, MB21D2, GPR42, SORD, NFASC, CUEDC2, SNORA61,
RIPPLY3, GID4, AHNAK2, AL109945.1, RN7SL181P, NAE1, AC138207.1, RNA5SP265, LINC02321, GPR19, LOC100421173, TIGD7, SLC25A28, ENSG00000273432, TRBV6-3, RUSC2, ZBTB25, PRRX1, MAP4K3-DT, ZNF14, ENSG00000228711, CYP2W1, PTGES, DMRTA2, MIR5683,
TRAV6, AC007384.1, IL24, SLC7A6, RBM44, ENSG00000262539, SLC6A11, AC018878.1, RNA5SP531, KLHL42, MARK2P18, ENSG00000223485, CEP350, NAAA, LINC02101, DCP2, RNA5SP378, BLTP3B, NOS2P3, ITPRIP, MIR4632, UNC119B, ATP7B, MLANA, RAB11FIP3,
ENSG00000232608, SNHG3, LOC105379224, AC009065.1, FABP5P6, NXNL2, RAMP2-AS1, ENSG00000229608, EVPLL, SYNPO2, RPL26P30, DGKH, KCNJ12, MIR4259, ENSG00000259023, DESI2, MIR4325, RN7SL591P, ENSG00000234962, AC007029.1, RNU6-832P, LIMS1, TBC1D30, EIF3D, DUS3L,
RNA5SP89, PCDHAC2, ENSG00000270728, ADAMTS6, PPP1R27, MIR93, H1-6, FLT3, ENSG00000259700, IL10RB, ENSG00000254712, RALBP1, TATDN3, CEP85L, ENSG00000230289, U47924.2, PCDH10-DT, ZNF532, LOC100420839, MIR1238, HRK, ENSG00000258210, SOX2, LRFN5, DENND2D,
CCL28, ENSG00000277041, GSE1, AC100778.3, ENSG00000280312, ENSG00000214890, IGHVII-30-21, HDHD2, EPSTI1, GOLT1B, ENSG00000277752, PHKB, ENSG00000272523, AP000432.1, POLR3B, MCPH1-DT, ZNF143-AS1, DCTN5, SNAPC1, STK26, LINC01484, ATP8A2P2, POU2F2, SLC39A1, CTSA,
ENSG00000259709, ENSG00000279011, MIR3135B, ENSG00000220505, AC104964.3, ENSG00000230526, IMPG1, LOC124900366, AL049833.2, CLDN7, SRM, RN7SKP107, MME, GIMAP5, ENSG00000231799, ANLN, H2BC15, AC027449.1, UAP1L1, RN7SKP186, AC106799.1, MRC2, GLB1L2, ARAP2, RDH10-AS1,
CORO7-PAM16, CRPP1, LINC01413, IL6, LINC01732, ENSG00000248585, RASA2-IT1, LTK, ENSG00000257296, RNA5SP419, UPF1, DEMA1, ENSG00000268564, ENSG00000229758, AL355102.5, AC005046.1, NMUR1, IDNK, GRIN2D, ENSG00000270764, LPAR6, GOLT1A, ENSG00000232756, RPL23AP7, RNU6-1176P,
SELENOW, DGUOK, HMGXB4, ZNF175, AP003419.3, AC104393.1, ASIC1, ENSG00000261604, NEIL1, RCCD1, LCE2C, ENSG00000274874, SUPT20HL1, AL157938.2, AC092653.1, LURAP1L, SERPINF2, PITX1-AS1, LINC02722, ENSG00000244300, LOC100128655, B2M, ENSG00000231231, ALG9, TLK2P1,
PRDM15, EZH2, FAM86DP, NME6, HSPA8, HMOX2, ENSG00000228847, ENSG00000229539, STK17A, GRIN3B, ENSG00000235121, ENSG00000233576, ZNF696, KRABD3, ENSG00000262008, LOC101928894, TMC7, LINC00968, RN7SL162P, CPA1, IGDCC3, SNHG32, RNA5SP395, CNTNAP2, CCDC61,
CEACAM7, MFN2, ZFP28-DT, AC044873.1, PACS2, PCGF3-AS1, AL133304.1, TYW2, USH2A, ENSG00000234770, GLIPR2, SYCP2L, ENSG00000251463, ENSG00000268995, OSBPL10-AS1, SDCCAG8, ENSG00000223575, FAM219B, SSR3, PLA2G4E, ENSG00000232983, CASP6, DGKK, FAM222A, PPP6R3,
ENSG00000163156, SLC38A4-AS1, MYBPH, GPR75, ENSG00000258989, PPP2R5C, SLC17A3, ENSG00000249330, ENSG00000235420, ENSG00000251342, ENSG00000259315, B3GALNT2, TMED4, VPS72, TMEM161B, NSUN3, ACAA2, RNU6-1211P, PLCB4, IGSF22, AC137630.3, MIR4637, TMEM168, AIF1, OR6E1P,
VAMP4, RPL35AP6, TXN2, ENSG00000235333, AF279873.3, ENSG00000228525, MED1, ITGA2B, MCM7, PANK1, CEACAM21, DUSP19, ARRDC4, CHAC1, MAP3K21, ENSG00000255313, ENSG00000280185, SYT7, GTPBP3, PPIH, NOP16, LOC100507250, AL080276.2, VPS51P19, SCYL3,
WDR70P1, CTSK, MIR9-1, RBSN, SACK1B, EPB41L4A, BRICD5, AC072039.2, CAMTA2, ENSG00000224861, TUBB4B, ENSG00000276141, LOC101060000, ENSG00000260571, HSD17B14, CHL1, ARL5A, ENSG00000241721, MACROH2A2, BRINP3, ENSG00000264845, THAP1, RPL7AP60, PRADC1, AL008635.1,
RPN1, AL135902.2, FAM217B, EID1, NUP214, CDC42EP1, PCDH7, MT-ND3, RN7SL688P, LOC124900541, SLC3A1, ENSG00000224032, IRF4, ELN, ENSG00000267282, AC005549.1, ENSG00000227367, PFN1, SLC17A8, AC025257.1, MIR604, SFRP4, CASC23, ZNF350-AS1, ENSG00000244086,
SLC10A2, HIPK2, ZNF518A, ENSG00000220483, EDDM3A, GNG10, LEPROTL1, ENSG00000278104, MIR6507, TTLL3, PNP, VAMP7, GJD3, LHFPL4, AC034245.1, PCDH15, DCTPP1, ENSG00000273908, ENSG00000252192, ZDHHC23, HMGB1, ENSG00000235683, ENSG00000265038, LOC124905119, PAIP2,
ADAM5, ENSG00000236278, TAP1, SGF29, HARS1, AC019349.1, COPS2, PRR14L, GMEB2, SOCS3-DT, RNF207, RPL10P4, PSENEN, MTNR1B, PIGPP4, CD80, GRIA4, ENSG00000230438, TRPM3, HDIP1, ANGPTL4, OR1J4, ENSG00000273345, GOLGA4, PDE2A,
DPY19L2P1, ZNF563, LINC00620, ENSG00000234624, IFI27, NOA1, IGSF9B, C12orf75, SPOCD1, ZC3H12A, ENSG00000269352, AC139099.3, ENSG00000272921, AC025048.1, CALCOCO1, ATP6V1C2, NDUFB4P12, ENSG00000255807, SNORD113-3, UMPS, QNG1, ENSG00000269188, IL13RA2, LINC00570, ENSG00000259763,
ENSG00000232554, TRPV6, ENSG00000259570, DMRTA1, FAM53A, ENSG00000224136, PLSCR4, USP37, GEMIN8, AL589642.1, ADGRG5, ZNF10, DYNC2I1, ENSG00000275029, AC104758.4, ENSG00000217527, AL162725.2, ENSG00000239265, NPHP4, TP53BP1, ENSG00000274356, ENSG00000235238, CALCP, COMMD4, ENSG00000224497,
CREB1, WWTR1-AS1, CMTM3, NAP1L5P1, PTPN2, ENSG00000265743, RNU6-363P, CBX6, ENSG00000258830, RPL24P5, ENSG00000260352, EIF3B, ENSG00000223982, ENSG00000264187, LINC01353, ZNF41, AL136369.2, GTPBP8, PRMT5, NAPSB, SFT2D2, LINC01762, ATG2B, SPRY1, ENSG00000235808,
NXT1, LSM7, MYOZ3, RNF157, ENSG00000213433, NEK11, ENSG00000261448, ENSG00000274317, PLK1, RDM1, RNU6-94P, ARSA, ENSG00000213153, RN7SKP37, LOC100131939, RPL27P9, ADAM18, RNU6-781P, ZSCAN10, HIGD1A, AC022201.2, PRRT4, VARS1, DOT1L, GLIDR,
SNHG21, HSF1, SFXN2, SLC7A2, CCDC162P, AF186192.3, LGI4, C3orf70, ECT2L, SSBP4, RFX4, LARS2, SNHG26, DIABLO, AC015813.4, AC007342.1, ENSG00000267986, ENSG00000262402, ENSG00000279165, ERBB4, VPS50, PRPF40A, FOXD4L4, CCDC88C-DT, HSF5,
SNCAIP, ENSG00000280560, MRPL30, ENSG00000259279, HSFY1P1, LINC01470, RHCE, PLEKHB2, ENSG00000234648, ATP6V1F, RNASE2, VKORC1L1, BTG4, ARF4, CLEC3B, BCL9, AC064834.1, ENSG00000256748, LMAN2L, ENSG00000253173, MRPS28, MIR455, DCDC2C, UBXN1, BORCS8,
PPP3CA-DT, MID1IP1, AL683887.1, RN7SKP276, ENSG00000239323, PYGL, TMEM106C, GFAP, CD68, ENSG00000258086, PSMB10, TECPR1, AC126768.2, GCAT, MIR3167, MYO5A, RPL22P2, ABCC5-AS1, STAU2, IGBP1P3, ATG3, RXRA, AC012322.1, ENSG00000196741, RN7SKP103,
FBXW11, ADD3, COL13A1, LINC00028, ENSG00000277112, RN7SL282P, ENSG00000279526, RPA2, DLGAP3, MAVS, RPL27AP7, ENSG00000255507, CXXC1, CHORDC1, RNU7-4P, DPPA4, ENSG00000275437, NEO1, LINC01431, ENSG00000255730, CSNK1G1, ENSG00000252230, AKR1D1, ENSG00000249112, RN7SL309P,
ZNF276, ENSG00000254213, ENSG00000278013, SCRN1, DTX3, ENSG00000250848, ENSG00000219881, SEL1L3, DGLUCY, ENSG00000261281, ERCC6L2, ENSG00000248337, RNU6-608P, C4BPB, AMPD3, GAGE10, ENSG00000265614, CYP4A11, SACK1H, TMEM87A, GOT1L1, ENSG00000225264, SAMD11, ENSG00000278050, LINC01902,
MIR5002, ENSG00000257989, LRP8, RPL18AP11, RNU7-66P, MAST4, PRSS3P4, HID1, TET2, ENSG00000253897, AP000907.2, CCND1, MCL1, USP44, SNORD42A, AKR1C3, AC009522.1, RPL12P7, LOC101060119, AC093627.3, TXNDC11, SEMA3F, SLC25A30, AL353708.1, AC104411.1,
ENSG00000227513, UBA52, RFX5-AS1, ENSG00000258373, WDR93, LOC100288001, MIR4504, SNORD115-39, CTDNEP1, NTRK3, ARHGAP45, AP001025.1, NCR3LG1, AGBL1-AS1, LINC01447, CRYGGP, ENSG00000213209, MIR4299, GS1-24F4.2, DECR1, CPNE5, CLN3, HCN3, CRY1, PRIM2,
ERFE, B9D1, ID4, MTDHP1, RLBP1, RPL9P12, AADACL3, OSGIN1, AL136307.1, HNRNPA1, EDN1, RPS12P18, TBC1D16, ZC2HC1A, BCL11A, ENSG00000258828, OGFR, SP9, AC005391.1, MIR4288, EIF2AK2, CREG1, ENSG00000280773, GAL3ST4, NRXN2-AS1,
ENSG00000251215, SDC1, ENSG00000227491, ENSG00000263212, BPTF, ENSG00000233588, LRP4-AS1, GUCY1A1, S100A9, MIR365BHG, AL731537.2, MT-TM, ENSG00000224149, AL139286.2, RRP15, RNU6-895P, AC087752.4, DOCK4, TRIM8, AP3B1, ENSG00000204818, LMTK2, ICAM3, L34079.2, FZD6,
NWD2, RNF17, LDHB, SCARNA14, ENSG00000267773, RNA5SP78, STT3B, ENSG00000271113, GABRB3, AL590666.1, NCK2, ENSG00000231700, AC129507.3, RN7SL771P, ENSG00000274295, TADA2A, ENSG00000228085, NFYA, PSMD6, LOC100506937, POLR1A, STON2, PGLYRP4, LRIT1, ENSG00000213730,
CLDN12, BMERB1, C1QTNF12, RNU6ATAC29P, REXO4, ANKRD30BL, RPH3AL, AL133163.2, NAP1L4, ENSG00000258935, RUFY3, ENSG00000266202, AC079315.1, DNAH17, CPNE9, PICALM, UBE2Q2P2, SCN9A, THUMPD1, GNAS-AS1, AL596087.3, ENSG00000277288, BAG1, ZNF420, ENSG00000223841,
ENSG00000230056, DNAJC25-GNG10, ENSG00000272145, PGA3, RPS15AP19, MIR216A, LPO, ANKRD36C, PHIP, HKDC1, LOC124900409, UBXN2B, BBIP1, COA6-AS1, AC139530.1, PA2G4, COX6CP15, ENSG00000239793, ZNF35, AC117500.3, CCDC141, AL353771.1, FLT3LG, MAP3K7CL, NUP50-DT,
SDCBP, ABCC1, MGMT, RN7SL353P, LINC01011, RN7SKP218, ASL, KCTD21-AS1, AC004817.2, RPS5P2, AL157762.1, NRGN, TSSK4, HORMAD2, ENSG00000266786, CDR2, VEGFB, ATPSCKMT, LDAF1, RNVU1-14, AKAP19, WDPCP, ENSG00000240427, TANC1, TRIM77BP,
TUNAR, AC005229.4, LINC00705, POLG-DT, ENSG00000280121, PTPRS, CCDC74A, NCR2, SFTPA1, MTCL1, RAB33A, SCLT1, ADGRF5, MROH9, HEXD, TXLNA, AC122719.2, MIR762HG, ENSG00000226864, CETN2, RAB6B, ADAMTS8, F13A1, ENSG00000250417, ENSG00000259137,
SLC25A12, PEAK1, EHD3, CCDC167, VWA1, KLF6, HMGB1P50, CYCSP42, ZDHHC2, AC093864.1, GPANK1, ENSG00000259755, VCF1, AL139023.1, SFRP1, NRDE2, LRIF1, RNU5F-8P, PAH, FAM133FP, MAS1LP1, MIR1193, MTF2, AC118555.1, TACSTD2,
LINC02411, ENSG00000224388, METTL22, PTP4A3, AP000692.2, RAI2, LRP11, ENSG00000225670, PLCH1, NCAPG2, ARIH2, AL160411.1, AC079336.3, LOC124904880, CYMP, SDCBPP1, ENSG00000259929, NTRAS, EGF, SLPI, ACSS3, HOXB13, INO80, PBK, PKD1L1,
PSME3IP1, ENSG00000235910, H2BC26, AC025752.1, ENSG00000259318, MIR6499, USP8, MIR2276, PRPF40B, ENSG00000257379, PRAMEF18, LEKR1, NOXRED1, EPN3, AC131157.1, ZFYVE19, ENSG00000203709, ENSG00000232504, ENSG00000258256, CNTNAP5, ENSG00000267778, ZZEF1, LINC01607, KCNS1, KATNAL1,
AC024028.1, ENSG00000213026, SLC61A1, RPL34P21, CCT5, PRKN, LGALS8, RNU6-481P, AC068790.3, RPL21P54, ZFP69B, AL356311.1, HOXC10, COL8A2, AL157413.1, MKKS, PNPLA8, LOC100506551, ENSG00000261056, ENSG00000262561, NQO2, AC073487.1, TMEM252, AP000347.2, RND1,
EVI5L, C12orf74, WFDC13, ECHDC3, COX7C, GRHPR, ENSG00000215765, ENSG00000277171, AGPAT1, SLITRK2, AGBL1, ENSG00000253963, ENSG00000259900, AC013553.3, ARL8BP1, ENSG00000258538, AC098850.2, TTC4, SNORD14A, RNU4-40P, KLHL25, ENSG00000255226, PRAMENP, ENSG00000258689, SLC30A9,
ENSG00000238251, ABO, RPS15AP5, POLR3H, LOC101928782, MPZ, DIS3L, ENSG00000249743, AC023669.1, ENSG00000233723, TMEM72, AC104794.2, AC003982.1, ENSG00000279939, ENSG00000249740, MERTK, RPL7AP3, TTC23, RPS3AP46, EMC10, MIER1, FBXL9P, MYO15B, AL365434.1, IL13,
TMEM151A, LENG8, LCE1C, RN7SL452P, AGPS-DT, SUN1, SARAF, MCM2, ENSG00000254198, ENSG00000271063, RN7SL448P, ENSG00000244560, SLC60A2-DT, SENP6, CDK12, ALDH3B2, PFKM, PNN, TBC1D19, IFT46, AC087284.1, SUCO, AL662791.1, SLC27A5, ENSG00000257954,
ZNF639, CLEC2D, ZNF235, SCUBE1, LINC02828, LINC01359, GDF11, AL161638.2, RN7SKP232, VANGL1, GSTK1, LOC124900414, AP003680.1, OXSM, VTRNA2-2P, DDX11-AS1, ENSG00000228201, ENSG00000279103, AL138767.1, RNA5SP298, SCARNA16, MTHFSD, ABCB4, SGCD, GDE1,
ENSG00000255166, ARHGAP4, AC134312.4, CDK2AP2, SUV39H1, MRPS34, ENSG00000229303, MIDEAS, ENSG00000274836, MIR1302-3, SESN1, ENSG00000267858, COX7CP4, AASDH, RFC5, OGFOD2, DNAJC16, HOXB-AS1, HLA-DQB1-AS1, MMP2, LOC100421259, CCNH, AC073486.1, LINC02281, EFEMP1,
FBXW8, RANBP10, ENSG00000260608, CSF2RA, RNU1-125P, MIR6876, RNU6-607P, ENSG00000248884, ENSG00000267239, ALX3, STAG3, DDHD1-DT, ENSG00000248101, DDX20, MIR4760, PSMC1, ENSG00000229530, LIPT2-AS1, BZW1, MAP7, SERPINC1, USP35, SNAI1, ENSG00000254500, LINC02930,
AL160291.1, LOC105372738, LOC730338, ENSG00000244381, MIR770, PELI1, PSMD14, SGK1, ENSG00000186301, MMP13, STARD3, AC022613.2, MBTPS2, GPAA1, ZNF250, ALDOB, LINC01520, HEATR5A-DT, ECH1, AP005264.1, ZFYVE27, LRRCC1, UBA7, ZMAT3, CFAP69,
NAPSA, AC008067.1, ENSG00000279972, ENSG00000239432, TRAPPC6B, TEKTL1, ERVK3-1, RFK, NUTF2P5, RAB43, LINC01038, ENSG00000283411, AMD1, ENSG00000198580, ENSG00000236858, AC079174.1, NCKAP1, ENSG00000253382, UFSP2, LINC02541, ACSBG1, HS2ST1, MIF4GD, RIOK3, ENSG00000258300,
LOC124900299, IQCB1, STYXL2, ENSG00000215388, SLC35G5, UGT1A5, ENSG00000271596, WDR38, AL450344.3, BCCIP, AC025887.1, POLE2, ENSG00000243514, ADAM24P, AC008632.1, UBOX5, SNORD48, ENSG00000268892, WT1-AS, RAD52, SCAPER, DDX19B, ENSG00000263405, MIR6813, ADAP2,
IGHVII-62-1, LOC101927588, ENSG00000214646, HAS3, KDELR3, TUBB8P1, ENSG00000227887, AP000769.2, RELN, INTS11, GOT1-DT, NPRL2, EIF5A2, CCL5, MIR5191, ENSG00000228323, RPS13P4, NUP210L, ENSG00000199975, FER1L4, WDFY3-AS2, MIR3662, IGHVIII-47-1, LOC102723690, VPS37B,
OAZ1, ENSG00000248019, ZNF598, SLC22A23, AC010525.1, HDGF, ENSG00000255972, STBD1P1, SENP7, KTI12, SUOX, OSTM1, ENSG00000254635, PPIAP64, KMT5B, AC015722.2, PLPPR5-AS1, ZNF536, CD2AP, LOC644269, GREB1L, FAM81A, ADAMTS17, WBP2NL, MIR4476,
CLK1, AC034229.2, SEMA3F-AS1, CNTN5, PRR23E, RPL18AP6, ENSG00000256566, CDCA2, RNU2-27P, AURKA, KIAA2013P1, RPS7P1, SH3RF2, FAAP20, RNA5SP190, KRT8P12, IFT70A, RORB, ACAP1, SLC45A1, ACOT13, ENSG00000259475, ENSG00000263482, AC044849.1, PCDHGA8,
APOL1, ENSG00000274798, ENSG00000258325, SNCA-AS1, ISG20L2, ENSG00000228076, BPHL, SLC4A9, NTRK2, LOC100422519, DCTN4, ENSG00000213650, RPL18AP2, TICAM2, LENG8-AS1, CFAP184, GOLPH3L, TBPL2, ENSG00000234784, ZXDC, AL589743.4, RAB5A, LHFPL3, PIERCE2, ATP6V1G2-DDX39B,
G6PC3, ENSG00000279347, SULT1D1P2, DDX19A, ENSG00000266891, ENSG00000231245, KCNK13, HEMK1, PRRT3-AS1, ENSG00000259464, LOC124906892, TTC9C, DSE, SHOC1, ARHGEF15, AC008033.3, PLSCR2, SRRT, LINC02251, HOXB-AS4, ENSG00000258485, MIR200CHG, ENSG00000234136, ENSG00000273030, AC142472.1,
ENSG00000279296, ACTR10, AC084855.1, IGBP1C, HOATZ, LINC02112, ENSG00000242488, LINC00471, MSRA, HMGN1P16, ZNF621, FUS, FNDC1, CRY2, AC016526.2, FBXO24, MT-TI, USP13, PFKP-DT, ENSG00000267446, ENSG00000260281, JAK1, AC013726.1, IQSEC2, TSPAN9,
TRIM24, DHTKD1, LOC101927896, ENSG00000280124, LOC100421246, SNORA84, L3MBTL2, DIPK2A, MIR548C, SLC4A8-AS1, AL022311.1, ENSG00000276528, ENSG00000267121, LINC01728, RAD21L1, IGHVII-65-1, LINC02609, ZNF48, EPB41L3, H2BC21, USP6, H4C5, LIMS2, ENSG00000280308, ENSG00000279392,
PINK1, ENSG00000176933, ENSG00000270236, AC091053.2, PPP1R26-AS1, STAP1, KRT8P35, RNF139, RAN, SMARCAL1, DBNDD1, VAPA, RNA5SP82, RBM25, ENSG00000235035, RNA5SP75, CREBL2, KRT81, USP15, TTC28, OSTCP1, ENSG00000239435, ENSG00000234800, CAPN2, TMEM150A,
MRPL16, LRP1, MTCO1P53, RHBG, B4GALT6, SNORD83B, EEF1E1, ENSG00000232265, KRT18P62, EIF3KP1, EEF1B2P8, TWF1, ENSG00000269533, NUTM2A-AS1, PIAS3, ALOX5, PIK3R5, SMAD1-AS2, CHST12, ENSG00000261595, ENSG00000259632, CPEB4, OGFOD1, QPCT, PTF1A,
ZC2HC1C, MIER2, TOMM40L, LINC01201, POLR2B, ENSG00000260774, AC015712.7, LOC124900428, LOC105375344, GMDS-DT, ZRANB3, ZNF783, ENSG00000273536, MARVELD3, QTMAN-AS1, ENSG00000250535, SYT4, MSL1, ENSG00000225975, ENSG00000234721, RPS13P3, ENSG00000100101, AC006450.2, RAD21, SATB1,
LOC124906339, SLC35G1, RUNX1T1, CHRAC1, AC126323.3, ENSG00000253552, ISG15, ENSG00000273179, LOC101930276, SLC1A7, OR2T11, APH1A, DENND2C, VEGFA, AL663074.1, ATP5IF1, ENSG00000234629, PPP1R14C, SLC5A1, ENSG00000228340, LINC00466, ARMC10, RPL28, ENSG00000256837, ARHGAP26-AS1,
AC092171.4, ENSG00000279306, SLCO1A2, ENSG00000205622, DNPEP, ENSG00000213087, B3GAT2, OIP5-AS1, KIAA1328, AL359979.1, INHBA, FUZ, LOC101927914, LOC105370586, DYNC2I2, PRPS1L1, TNIK, GATAD2A, AC092535.4, PPP1R37, MT-ATP8, CAVIN1, GPR18, LINC01854, UTS2,
ENSG00000265897, ZNF578, CEP95, ENSG00000224312, HNRNPAB, LRRC45, ENSG00000213003, MIF, RIMS3, BNC1, NOTUM, EEF1AKMT3, RNU6-1084P, GABRA2, RPL13P11, FIMP1, AL358790.1, LINC02882, Z82243.1, LINC02375, CHODL, DYRK2, ENSG00000279581, KCNMB3, NSUN5,
RAB44, ENSG00000229596, GPRC5A, CDK11A, ENSG00000226790, SLC6A9, SNORD124, ADCK2, EDN2, ENSG00000232791, SKIDA1, SH3BGRL2, BET1L, ENSG00000254481, SCAF8, AL133419.1, ENSG00000259115, MIR6719, NEUROD1, NCF2, IGFBP2, MT-RNR2, CACNB1, ITPKB, PSAT1P3,
AKT1, PSMB9, CNNM4, MTND6P14, TMEM192, ANAPC2, ENSG00000257878, ZNF461, RNU4-47P, SHC4, ENSG00000267661, AMT, C1orf74, BAP1, TRGJ1, ENSG00000242162, NUCB2, AP000350.5, SV2C, OSBPL8, MYPOP, RYR3, SYT5, RN7SL105P, MCUB,
TMEM63B, AL139142.1, ENSG00000231100, NCOA4, MT-TN, LINC01234, PHTF1, FKBP1A, ASH1L, ENSG00000234556, RXYLT1-AS1, CEP44, IKZF2, SLC8A2, ETV3, ATP6V1G1, YBX3, RNU6-984P, CCDC195, NIFKP9, DNAJC19P4, AL162727.1, PPFIA1, TIRAP, HOXC9,
TACC3, ASB2, LOC100420532, P4HB, RAB1A, CPNE7, ITGA7, AC022392.1, ENSG00000268804, CARNMT1, PUS10, THBS3-AS1, ENSG00000277479, ENSG00000255331, ROMO1, KRT18P43, ENSG00000260007, UNC79, LINC02524, ENSG00000232630, CRYZL1, SPG11, HDDC3, COBL, XKR4-AS1,
ENSG00000266997, ENSG00000273628, TMEM11, ALDH1L1-AS2, AL035701.1, LRP2BP, SIMC1, NFIA-AS2, AC096649.1, HDHD5, MIR6752, MIR3663, LINC01126, ADGRL1, KLHL17, RN7SL666P, ELAC1, ENSG00000273654, RGMB-AS1, ENSG00000235010, LINC00879, RBBP5, ACTL6A, PPIG, RNA5SP377,
AC011445.1, GCNT3, NELFCD, CHST6, RN7SL487P, YPEL1, AC104532.2, ARL13B, NKX2-5, SLC12A2, ZNF692-DT, IGHV3-60, SRGAP3, MIR6795, ENSG00000267278, KRT8P20, LINC00628, IFT74, ANKRD54, MPLKIP, KRTAP19-5, ENSG00000225185, ZNF177, H2BC18, AC114912.1,
WBP11P1, RPS29P14, ENSG00000233098, MIPEP, NBR2, KILH, AC009126.1, SLC24A1, SNORC, CENPS-CORT, FKBP6, ENSG00000257155, PRRC1, DDX47, RN7SL87P, ENSG00000234535, AIRIM, ENSG00000267532, RPL23AP70, SLAMF6, PPAN-P2RY11, LRFN1, SEC63P2, SURF2, TP53BP2,
NRN1, EPB41, PSMD11, ENSG00000223457, KLHL12, RDXP1, ASS1, PDZD9, PNMA2, DAGLB, CCNYL2, PRKCI, ENSG00000214881, SRGN, GRM4, ENSG00000272779, C2CD5, CASC18, SNX30, ATOSA, ARHGAP22, ENSG00000267432, AP005202.1, ADO, ENSG00000226912,
SLC1A5, HIC1, RANBP1, BRWD1P3, KDM3A, EXOC3L1, SUPT7L, LINC02266, CCDC32, MRPS21P8, RN7SL300P, ENSG00000234122, ZSWIM8, MIR5582, PPARG, ENSG00000279689, HEATR5A, IGFBP3, ENSG00000280554, AC012370.1, PZP, AC005288.1, C1orf115, AC005618.1, ADGRG3,
SMIM22, SMARCC2, TOP2A, HID1-AS1, WDR5B, MIR6075, ENSG00000213483, CUL4A, ISL1-DT, C9orf43, MIR5188, TARS1, ZBTB46, AL080317.1, RPS6KA2, QRSL1, TRGJP2, ENSG00000258402, RNA5SP282, RNU1-76P, RPS21P1, PSMD5, TNFAIP3, CTSS, ATP6V1B1-AS1,
ELAVL1, TMEM222, ZSCAN5A-AS1, TSPAN8, CPSF6, ENSG00000272897, ENSG00000204121, SCARNA5, KRT75, PROSER3, ZCCHC24, LINC03199, LOC124905951, DPY30, RPS6KC1, CSRNP1, MAP4K1, ENSG00000174680, ENSG00000228218, NR4A2, MIEF2, ITFG1, ENSG00000253396, SEPTIN10, GP1BB,
ASPG, Z82244.1, OR2W1-AS1, IGHD3-22, GCSHP6, AC016747.3, BBX, ENSG00000253817, AC083836.1, ENSG00000218261, SMG1P5, TNFRSF10A-DT, PJVK, MRPL20-AS1, ENSG00000255147, ENSG00000225234, SF3A1, AC005726.2, ENSG00000213761, FP565171.1, CRTC3, LOC105379178, LRIG2, IMP4, TMEM274P,
RAB19, ENSG00000230718, AC091078.2, DAGLA, DEFB110, TOGARAM1, RPL5P24, TMEM198, MAPK12, NOS3, SRRM1, ENSG00000224906, PDCD6, MON2, ENSG00000233483, TRPM7, AC008738.3, PLXNB2, ENSG00000248423, AGGF1P9, SYNGAP1, ANAPC10, DYNLRB2, GFM2, LOC646012,
RN7SKP235, PNPLA1, ENSG00000280367, LOC105375844, AP001469.3, SERPINI1, CC2D2A, SMCO4, CCDC92, ENSG00000226005, RNF217, ENSG00000274446, ENSG00000236021, MIR1258, BTG1, ZFAT, GRM3, SPAG8, OR4A18P, STIMATE, UBQLN1, ZNF528, CLIP2, ENSG00000253320, RNY1P10,
PCDHAC1, HHATL, PVALB, MTDHP5, RN7SL740P, SF3B4, ENSG00000225236, ENSG00000216723, MRPS18A, HTATSF1, LINC02743, LINC02310, KAT14, AL353801.1, TRPC7, ENSG00000257252, ENSG00000226767, ENSG00000278404, SCG3, KDM2B, GNRHR2P1, TRAPPC10, BIRC5, GIMAP6, SIRPD,
MCHR2-AS1, HBM, ENSG00000279393, RNU2-23P, AL109914.1, ENSG00000270332, CD300LF, ENSG00000232202, LOC105373440, ITGA11, ALDH2, AC037487.2, NCF4, ENSG00000248651, MIR4736, GOLGA8B, RNA5SP439, TSLIG3B, ENSG00000272853, LOC284788, INKA2-AS1, ENSG00000258859, TLCD3B, CDK8, ENSG00000258754,
TBC1D15, RPS20P28, QRICH1, LINC02833, TFG, WNK2, PWWP2A, EZR, ENSG00000248216, CTDSP1, ENSG00000229857, SCD, SNORA54, LINC02223, ENSG00000273009, ENSG00000269547, PRSS22, IFI35, SUMO4, SLC39A13-AS1, AC024575.1, TMEM186, ENSG00000259753, AL583804.1, SNRNP40,
CEROX1, COL6A2, MRPL57P8, PARP15, MED17, KCNK7, FMN2, HTR7, DPF3, RPS9, ENSG00000233509, IFIT5, AC017083.1, SNTN, RNU6-1152P, DGKE, ENSG00000228118, RIC8A, AC006967.2, BRD7, ENSG00000279809, ENSG00000280426, ENSG00000234685, AC126768.1, RN7SL97P,
ZNF23, ZNF287, SLC38A12, ENSG00000256349, NEFM, SEC31B, PLCD3, MGAT2, TTC39A, FBXO31, APBA2, LINC01276, ENSG00000214975, AC022395.1, SNORD4B, SMIM24, MIR3198-1, LOC100506911, AC114488.3, CENPK, AP005203.1, AC004528.2, PLEKHH1, CST9, MVD,
SELENOO, RPS4XP18, MIR4293, ENSG00000225371, ENSG00000234515, TROAP, KCTD6, DUTP7, PLCXD1, ARHGAP17, ZDHHC8BP, TRMT61A, AC007637.1, ENSG00000271938, RETREG2, RNA5S12, NIFKP2, MSL3P1, ENSG00000235559, RNASE10, TMEM127, ENSG00000233870, STIP1, KHDC4, L3MBTL4-AS1,
LOC101927845, ENSG00000279964, SCIN, ENSG00000236816, SLC16A1P1, AC132872.1, SLC10A7, MIR6860, RPL11, CST13P, RPL7L1P2, ELK4, AC025475.1, ENSG00000213301, SRSF7, CENPE, ENSG00000248283, LINC02418, AL132657.2, IL17RE, AMIGO2, TMEM176B, CDH13-AS2, TRBV29OR9-2, PARP6,
AC053503.5, HCK, PMFBP1, PKP4, FREM1, ODF2L, CEACAM19, MVK, CARD19, AC011773.1, ENSG00000258399, RN7SKP44, MPC1L, AL358332.1, VGLL4, GPR3, ENSG00000261080, PRPF3, KRT10-AS1, LINC03123, RBM47, CLCN2, ENSG00000249741, GNG11, ENSG00000259522,
RNU6-120P, IGHVIII-26-1, ENSG00000258679, TULP4, PLA2G3, SCARNA12, TAOK1, MIA2-AS1, ENSG00000261259, ACOT7, PGAP4, PLA2G7, SLC30A6-DT, SIAH1, ENSG00000240535, ENSG00000224968, RPL23AP41, GLI2, RPS6P19, H3C12, PRELID3B, ENSG00000272154, ENSG00000236405, DNAJC12, AL353803.2,
WDR86, MIR4519, MIR7-2, ABCA8, CLDN14-AS1, STK10, ENSG00000227968, KIF9, MCOLN3, SNORA17A, HS6ST3, ENSG00000231120, PKM, H3-3B, ENSG00000227379, EFHD1, ENSG00000237990, ENSG00000276019, CTAGE1, NOAZFP, ENSG00000283402, ENSG00000260490, PDXP, FOLR1, ENSG00000236354,
MIR641, AC104984.5, AL157371.1, MTERF3, AP003486.1, LINC01606, BTBD10, GCC1, AC026688.2, MMUT, MTRF1LP1, RBM33, YJEFN3, ENSG00000254197, POLR3D, CICP12, CLTA, RMI2, RAP2A, RPL13P14, RPL36P1, IGKV3D-20, EMC6, RFPL1, ENSG00000234336,
GATA6, ENSG00000261606, ENSG00000258788, KRT8, TPT1, ENSG00000187812, SOX21-AS1, LRRC1, RPS2P47, AC004920.1, ZNF891, YAE1-DT, ROBO2, TCP1, PAFAH1B3, FMNL1, LOC286083, RIBC2, ENSG00000213525, CHST11, PDLIM4, SNAPC4, MSRB2, ENSG00000269139, PARP4,
LINGO3, ISX, CALB1, CELF1, C6orf62, GRIA2, ATP2C2, RNU6-592P, ENSG00000229666, FBXO5, MIR378D2HG, ENSG00000272384, PLIN5, ENSG00000273876, GCM1, CRHR1, PMS2, RN7SKP175, SORD2P, MIR1303, PRKAB1, DYNC1LI2-DT, FBXL5, CHMP1B2P, OR7E163P,
AC099063.1, CDC25B, STXBP5L, KLHL35, ENSG00000231655, AC091588.2, RBBP6, IL5RA, NAA35, ENSG00000215802, RN7SL449P, ZNF414, NSMCE3, UNC45A, DEDD, AC012506.1, ENSG00000279502, SOCS4, ILRUN, LINC02671, RPP40, AC005480.1, ZNF491, RN7SKP38, ENSG00000235790,
ENSG00000259498, CARS1, AC023813.1, OCM2, PCDHB3, ENSG00000259353, RNU6-46P, PORCN-DT, RN7SL316P, AC008525.2, MROH5, FBN2, GSTT4, ENSG00000233829, AC131212.1, PXK, ERCC4, OR1J2, TEKT2, ENSG00000274664, ENSG00000254333, AC004877.1, RHOT1P1, SLU7, KRT17P6
